# NCI-H1869

Organism: Homo sapiens
Source: Harmonizome dataset Klijn et al., Nat. Biotechnol., 2015 Cell Line Gene Mutation Profiles
Set type: cell line
Association: gene-cell line associations by mutation of gene in cell line
Measurement: single nucleotide polymorphism by microarray

disease: squamous cell carcinoma (lung primary) (Cell Line Ontology, CLO_0008024)

Genes (83):
- ABCF1 (ATP binding cassette subfamily F member 1)
- ANXA5 (annexin A5)
- AP1G2 (adaptor related protein complex 1 subunit gamma 2)
- ASPM (assembly factor for spindle microtubules)
- BTN2A1 (butyrophilin subfamily 2 member A1)
- C1orf74 (chromosome 1 open reading frame 74)
- C9orf40 (chromosome 9 open reading frame 40)
- CIDEC (cell death inducing DFFA like effector c)
- CIRSR (corepressor of RBPJ and splicing regulator)
- CLTC (clathrin heavy chain)
- COL11A2 (collagen type XI alpha 2 chain)
- COX5B (cytochrome c oxidase subunit 5B)
- CYFIP1 (cytoplasmic FMR1 interacting protein 1)
- DCAF8 (DDB1 and CUL4 associated factor 8)
- DDX10 (DEAD-box helicase 10)
- DENND3 (DENN domain containing 3)
- DYSF (dysferlin)
- EPS8 (EGFR pathway substrate 8, signaling adaptor)
- ESRP1 (epithelial splicing regulatory protein 1)
- FAM76B (family with sequence similarity 76 member B)
- FOXRED1 (FAD dependent oxidoreductase domain containing 1)
- GATD3 (glutamine amidotransferase class 1 domain containing 3)
- GCHFR (GTP cyclohydrolase I feedback regulator)
- ICE1 (interactor of little elongation complex ELL subunit 1)
- IFI27L2 (interferon alpha inducible protein 27 like 2)
- ITGB4 (integrin subunit beta 4)
- KIF13B (kinesin family member 13B)
- KLHL22 (kelch like family member 22)
- MANEAL (mannosidase endo-alpha like)
- MET (MET proto-oncogene, receptor tyrosine kinase)
- MFAP3 (microfibril associated protein 3)
- MFSD11 (major facilitator superfamily domain containing 11)
- MFSD12 (major facilitator superfamily domain containing 12)
- MKX (mohawk homeobox)
- MRPS18B (mitochondrial ribosomal protein S18B)
- MTMR12 (myotubularin related protein 12)
- MUC16 (mucin 16, cell surface associated)
- MUC21 (mucin 21, cell surface associated)
- NHSL3 (NHS like 3)
- NID1 (nidogen 1)
- NKX2-1 (NK2 homeobox 1)
- NUP93 (nucleoporin 93)
- OAS2 (2'-5'-oligoadenylate synthetase 2)
- OTUD6B (OTU deubiquitinase 6B)
- PLEC (plectin)
- POLE (DNA polymerase epsilon, catalytic subunit)
- PPAN (peter pan homolog)
- PPAN-P2RY11 (PPAN-P2RY11 readthrough)
- PRICKLE1 (prickle planar cell polarity protein 1)
- PRSS41 (serine protease 41)
- PSME4 (proteasome activator subunit 4)
- PTPN12 (protein tyrosine phosphatase non-receptor type 12)
- R3HDM1 (R3H domain containing 1)
- REV1 (REV1 DNA directed polymerase)
- RIOX1 (ribosomal oxygenase 1)
- RNF139 (ring finger protein 139)
- SAAL1 (serum amyloid A like 1)
- SCAF8 (SR-related CTD associated factor 8)
- SEC13 (SEC13 homolog, nuclear pore and COPII component)
- SLAIN2 (SLAIN family member 2)
- SLC25A32 (solute carrier family 25 member 32)
- SLC35E2B (solute carrier family 35 member E2B)
- SNAPC4 (small nuclear RNA activating complex polypeptide 4)
- SNTB1 (syntrophin beta 1)
- SPG11 (SPG11 vesicle trafficking associated, spatacsin)
- TBCK (TBC1 domain containing kinase)
- TCP11L1 (t-complex 11 like 1)
- TFPI (tissue factor pathway inhibitor)
- TKFC (triokinase and FMN cyclase)
- TMEM245 (transmembrane protein 245)
- TMEM39B (transmembrane protein 39B)
- TNPO3 (transportin 3)
- TP53 (tumor protein p53)
- TRAPPC10 (trafficking protein particle complex subunit 10)
- TREX1 (three prime repair exonuclease 1)
- TTYH3 (tweety family member 3)
- USP42 (ubiquitin specific peptidase 42)
- VASN (vasorin)
- YTHDC1 (YTH N6-methyladenosine RNA binding protein C1)
- ZBTB7A (zinc finger and BTB domain containing 7A)
- ZC3H3 (zinc finger CCCH-type containing 3)
- ZNF461 (zinc finger protein 461)
- ZSCAN31 (zinc finger and SCAN domain containing 31)
